Organism: Saccharomyces cerevisiae S288C
Source: Saccharomyces Genome Database phenotype annotations

Genes whose perturbation gives this phenotype (1):
- JLP1 (sulfonate dioxygenase): null, classical genetics PMID:10482536

Phenotype: utilization of sulfur source: decreased (isethionate)
Parent terms: is a utilization of sulfur source: decreased
